Organism: Homo sapiens
Source: ChEA3 tissue library, upper GI
Content: genes co-expressed with the factor in samples of this tissue

Co-expressed genes (300):
IL17REL, IGHV4-55, FER1L4, KNOP1P2, FP325331.1, NANOGP4, RP11-20I23.1, TNRC18P1, CCNL2P1, RP4-620E11.4, GS1-259H13.7, HMGB1P14, RP11-474L23.3, SNRPGP4, RP11-475E11.2, MTRNR2L2, PAICSP5, EGLN3P1, OR10AD1, C21orf140, NLRP9, AWAT1, POU5F1P4, TAS2R5, MPPE1P1,
RP1-302D9.5, OR2A15P, PGAM1P7, RP1-138B7.6, RP11-216L13.16, TMEM185AP1, AQP7P1, SULT1C2P2, CTA-313A17.5, CH17-333M13.1, RP11-49K24.9, RBMXL2, CTC-490E21.13, RP13-128O4.3, DPPA3P1, HMGN1P17, AC255093.2, BRWD1P2, CYP2AB1P, RP11-613M5.1, KRTAP5-1, RP1-93L7.4, RP11-187E13.3, PRPF38AP2, RP11-156P1.2,
ENPP7P6, DUOX2, IGHV3-60, OR1C1, PSMC1P8, STPG3, TPM3P1, RSPH6A, EML2, CTD-2550O8.5, TBC1D28, AC016292.3, RP11-750I4.2, GS1-165B14.2, OR2AJ1, ZKSCAN7P1, RP11-351O1.4, RP11-416N13.1, RCC2P6, EGR3, RP11-155G15.3, RP11-731D1.3, RP11-359B20.1, RP11-927P21.8, CTB-179I1.3,
HMGB1P44, CICP23, A3GALT2, RP11-400G3.5, AC003080.4, KRT17P8, RPL31P15, RP11-72K17.1, TRAV18, RP11-576N17.3, OR13E1P, GCSHP4, RNF138P1, CTD-2522B17.8, RP11-350D23.4, RP11-810D13.1, CTF2P, PHB1P6, RANP8, OR7E117P, KCNS1, IGLV9-49, VPS26AP1, MTND4P14, RP11-402J7.2,
CHAD, NPM1P47, ABCC3, RP11-346E8.1, BP-2171C21.6, BRCC3P1, SAP18P1, RP11-972P1.8, IGKV1D-22, ASTL, RNF133, PRDX3P4, BZW1P1, CHCHD4P5, ZNF33BP1, THUMPD3P1, CAPN8, NCSTNP1, PDIA3P2, HNRNPH1P3, MLPH, USF1P1, FERP1, IFITM5, NBPF12,
IKBKGP1, ASNSP3, RNF213, GABRR2, AL034550.1, SMTNL1, RP11-1236K1.8, RP5-1049G16.4, CTC-398G3.6, RP11-356C4.6, RP11-73M18.11, GTF2A1L, HCG4, PHB1P5, FAM86MP, YBX1P8, TCIRG1, ASS1P12, ATP6V1G1P4, ENPP7P14, RP11-407N17.3, OR1R1, RP11-269G24.7, SLC26A9, YBX1P4,
MTRNR2L9, OSTCP8, MST1R, ALG1L15P, CDCP2, PGBD3, PLAC8L1, AC121251.1, AC024067.1, AC005033.6, RP11-252I14.2, TUBAP4, C4orf17, TRAV12-1, SLC25A2, OR2L6P, B4GALNT3, RP11-307F22.2, ZAP70, RP11-208G20.3, HINT2P1, ZNF415P1, KB-226F1.4, CST9, RAB37,
RP5-1003J2.4, RP11-844P9.4, OR52U1P, RP11-344H11.5, RP11-9E13.4, RP11-383J24.2, AC006116.27, SLC4A9, MUCL3, CAPN13, PLXNB2, KRT89P, RP11-641C17.3, CTB-133G6.1, RP11-478C6.1, CORO7-PAM16, KCNN4, DGKD, TOMM20P2, RP11-1212A22.1, RP11-537E18.1, SNRPEP10, MESTP1, PLLP, ABCC5,
NBEAL2, GS1-124K5.12, RP11-400G3.3, RP11-537I16.2, RP11-193I22.2, RP11-521A24.1, AC233755.1, ADAMTS7P3, NDUFB4P9, RP11-48O20.5, ITPR3, ACACB, ZFHX3, CASP12, RTEL1P1, RP1-164F3.8, STMN1P1, RP11-379K17.9, KRT18P31, RP11-835E18.4, AL358113.1, RP11-174F8.1, SDHAP2, ASAH2B, CH507-236L23.2,
CH507-338C24.2, KRT16P2, SLED1, FAM90A20, RP11-533K9.3, CH17-212P11.4, ANO7, AC108059.4, RP11-177N22.2, VILL, MYRF, CTHRC1P1, CD80, RP5-1041C10.3, ENTREP2, DRICH1, RP4-593M8.1, COPS8P2, CTC-432M15.3, CTD-2571E19.3, RP11-549B18.3, RP11-767N6.2, RP11-497H16.5, CD247, AC096921.2,
RNPS1P1, SDCBPP1, DNAH1, SRRM2, FER1L6, UAP1L1, ZNF137P, CTD-2299I21.1, RP3-393E18.3, PIGR, OSBPL7, PGA3, PNPLA7, LRP5, EPS8L3, CTC-507E2.2, PGC, STAB1, ERN2, MUC5AC, ACER2, HMGB3P32, ATP2A3, IGHJ3P, LRIT1,
DFFBP1, NANOGP5, PKD1P1, AC255093.1, RP11-368J21.4, CYP2A7, INF2, IGHV4-39, PLA1A, RPL23AP70, MAPK9, RP11-1319K7.1, RP11-195E2.2, STUM, TAS2R15P, MTND5P26, TUBBP10, PPEF2, FAM20A, COQ8A, TRBV29-1, IGHV3-66, IGLV2-8, TAFA4, PSMC1P9

Transcription factor: FEZF2 (FEZ family zinc finger 2)
